Curated Gene Ontology annotations of one organism
Evidence codes: IDA direct assay

intracellular membrane-bounded organelle (cellular component, GO:0043231)
- P83009 (Phospholemman-like protein): located in, IDA PMID:11676495

Organism: Lamna nasus
